Compound: PI-103
Species: Homo sapiens
Database: DSigDB
Evidence: kinase inhibitor profiling, Kinome Scan panel

Targets (13):
- PIK3C2G (phosphatidylinositol-4-phosphate 3-kinase catalytic subunit type 2 gamma): Kd 41.0 nM
- DAPK3 (death associated protein kinase 3): Kd 840.0 nM
- MAP3K19 (mitogen-activated protein kinase kinase kinase 19): Kd 930.0 nM
- PIK3C2B (phosphatidylinositol-4-phosphate 3-kinase catalytic subunit type 2 beta): Kd 10.0 nM
- PIK3CD (phosphatidylinositol-4,5-bisphosphate 3-kinase catalytic subunit delta): Kd 17.0 nM
- HIPK3 (homeodomain interacting protein kinase 3): Kd 310.0 nM
- HIPK2 (homeodomain interacting protein kinase 2): Kd 290.0 nM
- PIK3CG (phosphatidylinositol-4,5-bisphosphate 3-kinase catalytic subunit gamma): Kd 16.0 nM
- PIP4K2C (phosphatidylinositol-5-phosphate 4-kinase type 2 gamma): Kd 620.0 nM
- RIOK2 (RIO kinase 2): Kd 770.0 nM
- PIK3CB (phosphatidylinositol-4,5-bisphosphate 3-kinase catalytic subunit beta): Kd 1.7 nM
- MTOR (mechanistic target of rapamycin kinase): Kd 12.0 nM
- PIK3CA (phosphatidylinositol-4,5-bisphosphate 3-kinase catalytic subunit alpha): Kd 3.4 nM; Kd 3.2 nM; Kd 1.5 nM; Kd 3.0 nM
